# Brivanib

Organism: Homo sapiens
Source: DSigDB
Evidence: text mining of abstracts

Genes named with it (4):
- FLT1 (fms related receptor tyrosine kinase 1): PMID 23690424, 21829023, 22363115, 24710173, 23998651
- VEGFA (vascular endothelial growth factor A): PMID 20103604, 21659627, 21289073, 22983304, 22405734, 24064967
- DDR2 (discoidin domain receptor tyrosine kinase 2): PMID 21115896, 23030483, 23690424, 21829023, 20024612, 20836672
- PPARG (peroxisome proliferator activated receptor gamma): PMID 21115896, 23030483, 21349999, 22238246, 21829023, 21622725
